# Cervical Squamous Intraepithelial Neoplasia 1

Organism: Homo sapiens
Source: Enrichr library DisGeNET
Set type: genes associated with a disease
Resource: https://www.disgenet.org

Genes (15):
STS, KLRC4-KLRK1, MMP1, CISH, IL10, PDXP, SULT1A1, ST8SIA4, FHIT, PYCARD, MICB, MMP2, KLRK1, CDKN2A, ZNF582
